Set: TG(20:3(5Z,8Z,11Z)/20:5(5Z,8Z,11Z,14Z,17Z)/18:3(6Z,9Z,12Z))
Species: Homo sapiens
Database: Harmonizome dataset HMDB Metabolites of Enzymes
Link: http://www.hmdb.ca/metabolites/HMDB51341
Set type: metabolite
Association: protein-metabolite associations by manual literature curation
Measurement: association by literature curation

Genes (34):
CPT2 CPT1A LIPE PNLIPRP1 CD36 LPL CES1 APOA4 CEL MOGAT2 PNLIP DGAT1 MOGAT3 CETP LIPA SLC27A1 PNLIPRP2 CPT1B DGAT2 PLB1 PNPLA4 APOC3 LIPF MTTP APOA5
LIPG LIPC MGLL APOB P4HB APOA1 APOE PNPLA3 MOGAT1
